Organism: Mus musculus
Source: MSigDB 2026.2.Mm, GO biological process

Members (26):
Abca1 Ccl3 Ccr5 Ces1a Ces1e Ces1f Cyp7a1 Dag1 F7 Fabp1 Gpld1 Gpr155 Inhba Inhbb Lrp6 Mlc1 Nfe2l1 Osbpl7 Pmvk Ptch1 Smad2 Smo Tgfb1 Tgfbr1 Tgfbr2
Vamp2

Gene set: GOBP_RESPONSE_TO_CHOLESTEROL
response to cholesterol
Exact source: GO:0070723
